Autism spectrum disorder
Homo sapiens, Human Protein Atlas

Genes (73):
CHD8, CDK8, ANK3, KCNA2, NLGN4X, KCND2, USP7, MYT1L, CAPRIN1, ADGRL1, CACNA1C, CNOT1, GRIA2, CEP41, DIPK2A, EN2, TM4SF20, AUTS2, SHANK2, SETD5, SRRM2, TBR1, RAB39B, PTEN, NTNG2,
DHX9, EFR3A, DLL1, ZNF292, SOX6, ARFGEF1, TRAPPC10, SETD2, TNRC6B, KCTD13, RFX7, RPL10, ZNF713, NLGN1, TRIP12, TRRAP, SLC9A9, NLGN3, EEF1A2, CNTNAP2, MED12L, PDZD8, POGZ, MAGEL2, PTCHD1,
EIF4E, CUL3, TMLHE, MARK1, KDM5A, CTNND2, SCN1A, SLC35A3, DIPK2B, TOP2B, SLC4A10, TANC2, PPM1D, NOVA2, SYNGAP1, ADNP, BCKDK, ZMYM3, PIGH, MSL2, ACBD6, MECP2, BCORL1
